Set: 1,4-Naphthalenedione, 2-methyl- (HMDB01892)
Species: Homo sapiens
Database: Enrichr library HMDB Metabolites
Set type: enzymes and proteins linked to a metabolite
Resource: http://www.hmdb.ca/downloads

Genes (20):
AOX1, CYP1A1, CYP2E1, DHRS4, F10, F2, F7, F9, GGCX, MTHFR, NQO1, NQO2, NR1, POR, PROC, PROS1, PROZ, VKORC1, VKORC1L1, XDH
